# ATP biosynthetic process

Organism: Caenorhabditis elegans
Source: Gene Ontology annotations
Aspect: biological process
Evidence codes: IBA biological aspect of ancestor; IDA direct assay; NAS non-traceable author statement

The chemical reactions and pathways resulting in the formation of ATP, adenosine 5'-triphosphate, a universally important coenzyme and enzyme regulator.

Genes annotated directly (2):
- ndx-4 (Bis(5'-nucleosyl)-tetraphosphatase): involved in, IDA PMID:11738085; IDA PMID:12475970; IBA
- vha-10 (putative V-type proton ATPase subunit G): involved in, NAS PMID:16005300

Further genes annotated to more specific terms (22):
asb-1 asb-2 asg-1 asg-2 atp-1 atp-2 atp-3 atp-4 atp-5 atp-6 cox-5B cyc-1 F58F12.1 hpo-18 R04F11.2 R05D3.6 R53.4 T26E3.7 unc-32 Y69A2AR.18 Y82E9BR.3 ZC262.5

Identifier: GO:0006754
Synonyms: ATP anabolism; ATP biosynthesis; ATP formation; ATP synthesis
Parent terms: is a nucleoside triphosphate biosynthetic process; is a purine ribonucleotide biosynthetic process; is a purine ribonucleoside triphosphate biosynthetic process; is a ATP metabolic process
Child terms with annotated genes: proton motive force-driven ATP synthesis (22)
